Organism: Homo sapiens
Source: miEAA, MNDR precursor

microRNAs (2):
- hsa-mir-19a
- hsa-mir-106b

microRNA set: Medulloblastoma desmoplastic
